Organism: Mus musculus
Source: SMPDB, Enrichment Map gene sets
Note: members projected from human orthologs

Genes (8):
- Plcb1 (phospholipase C, beta 1)
- Prkcb (protein kinase C, beta)
- Hrh1 (histamine receptor H1)
- Itpr1 (inositol 1,4,5-trisphosphate receptor 1)
- Nfkb1 (nuclear factor of kappa light polypeptide gene enhancer in B cells 1, p105)
- Gnb1 (guanine nucleotide binding protein (G protein), beta 1)
- Gng2 (guanine nucleotide binding protein (G protein), gamma 2)
- Gnaq (guanine nucleotide binding protein, alpha q polypeptide)

Pathway: Desloratadine H1-Antihistamine Action
Identifier: SMP0060201
